MSANTD3 (Myb/SANT DNA binding domain containing 3)
Homo sapiens, ChEA3 tissue library, breast

Content: genes co-expressed with the factor in samples of this tissue

Co-expressed genes (300):
UBE2E3, C12orf75, STARD3NL, ADORA2B, CORO1C, GSTO1, CTNNAL1, ARHGAP18, RAB32, DIMT1, SVBP, MTRF1L, CATSPER1, CDC14B, SLC35G2, MKKS, RP13-512J5.1, RGS10, RNF8, EIF5A2, MTMR2, SUSD1, ANKRD28, EMP3, FOSL1,
RPA1, ZBED11, C18orf54, SFT2D1, MSANTD3-TMEFF1, KCTD20, TBPL1, CGRRF1, PPP2R3C, PCNP, DCK, ABCC4, FKBP1A, ILK, UBASH3B, CASP3, B4GALT6, ZCCHC17, ARL6IP6, AC093616.4, MCTP1, PDGFC, PRTFDC1, EIF1B, XPNPEP1,
SH3BGRL3, CAAP1, CKLF, RNF11, DPH3, RAB8A, DNAJB6, POLR3G, NEXN, ZNF438, PIP4P2, ZNF22, ST3GAL3, CCDC82, KIF2A, SSX2IP, TZMP1, FARS2, NDUFAF4, IL7, SCFD2, MCUR1, HTATSF1P2, FAM32A, CDC26,
RMC1, BEX3, KIAA1586, GPSM3, SLC35G1, GNG11, C9orf40, GMPR, CARD16, IFI27L1, TIMM22, PFDN1, PCGF5, TEC, NAP1L1, UXS1, ARPC5, NDUFA6, PRIMPOL, LSM6, WDR44, LRP12, COMMD8, NRGN, RAB28,
SMOX, C1orf52, VCL, CPNE8, AC108463.2, TMEM39B, CLCN4, ELK3, AXL, SIRAL1, TTC33, HSD17B11, RFESD, RSU1, SH3TC2, MED31, COL13A1, SH2B3, MRPS10, RIOK3, HJURP, UIMC1, MPP1, RAP2B, HMGA1,
GOLT1B, MAGOHB, CAP1, RP11-756P10.3, SKAP2, HYAL3, ATG4C, UCHL3, RHOF, NT5E, TOMM34, PRKCA, CLIC1, MEA1, CAPZA2, DCLRE1A, NT5C3A, FRMD5, BNIP3L, ZNF367, IPO11, SPDL1, DPYD, SMURF2, NDUFS4,
SEPTIN7, MZT1, SWI5, ZNF271P, RP11-550F7.1, TSC22D1, VAMP7, PELO, E2F7, NDUFAF3, OST4, SNCA, CCNJL, HMGN4, ATL1, CCND3, PIP4K2A, AC006116.27, TOMM5, TMEM71, NECTIN3, STMP1, NCEH1, MTPN, PANX1,
TMEM50A, LY6G6F, RBX1, EXT1, PTGES3L-AARSD1, ISCA1, RP11-1180F24.1, MFSD2B, ALOX12, BLOC1S5, ACYP1, GP6, ANKRD55, XK, WASHC3, MAPRE2, TNFSF4, ANTXR2, ENKUR, ACRBP, RGS18, AC007906.1, COMMD7, MAP7D3, PPBPP2,
CLEC1B, P2RY12, CMTM5, NXT2, ATP6V1D, PF4, MSN, LZIC, EFHC2, NPPA, CFAP161, NFE2, CXCR2P1, TREML1, IKBIP, MAPRE1, BAG2, DAPP1, STAMBPL1, PPBP, LIMS1, MAPK14, TMEM140, SDHAF2, NAT8B,
SCGB1C1, PTP4A2P2, GATA1, CDYL, LY6G6D, YWHAE, RP3-370M22.8, ADGRE1, RP11-578F21.9, ACSL4, CISD2, RUFY1, CMPK1, MPIG6B, MORC1, FAM81B, TM6SF1, RAB33A, FGFR1OP2, RRM2P3, AGPAT1, TRIM40, MAX, GRAP2, PTCRA,
CAMTA1, IGF2BP3, ABHD5, HBQ1, AL078584.1, MAP3K7CL, PPP1R18, ELP6, CKLF-CMTM1, RAB37, PLEKHA8P1, SMIM10L1, ESAM, XXBAC-BPG32J3.20, ANKRD33B, SMYD3, PGBD1, WDR1, POPDC3, ARLN, H3P16, TUBB1, SLFN14, ILDR2, C1orf174,
CAVIN2, DAMA-236L13.19, ZMYND12, DAD1, BEND2, GTF3C6, XRCC4, GP5, RP11-142C4.5, SLC36A4, TCF19, CCDC15, GP1BA, CCDC175, NOG, AC009237.17, AC009238.7, SCLT1, HTR2A, SPX, CNST, CCRL2, HPCAL1, CABP5, ASS1P1
